Granular cells, Cerebella
Mus musculus, singleCellBase

Subtypes: Granule neuron progenitors
Papers: A Single-Cell Transcriptional Atlas of the Developing Murine Cerebellum
Tissue: Cerebella

Markers, PMID 30220501 (1):
- Pax6 (paired box 6)
